Organism: Homo sapiens
Source: Harmonizome dataset HMDB Metabolites of Enzymes
Set type: metabolite
Association: protein-metabolite associations by manual literature curation
Measurement: association by literature curation

Genes (34):
- MOGAT3 (monoacylglycerol O-acyltransferase 3)
- P4HB (prolyl 4-hydroxylase subunit beta)
- LPL (lipoprotein lipase)
- LIPF (lipase F, gastric type)
- APOC3 (apolipoprotein C3)
- PNLIPRP2 (pancreatic lipase related protein 2 (gene/pseudogene))
- MOGAT1 (monoacylglycerol O-acyltransferase 1)
- SLC27A1 (solute carrier family 27 member 1)
- PLB1 (phospholipase B1)
- LIPE (lipase E, hormone sensitive type)
- MGLL (monoglyceride lipase)
- CPT2 (carnitine palmitoyltransferase 2)
- PNLIPRP1 (pancreatic lipase related protein 1)
- APOA5 (apolipoprotein A5)
- PNPLA4 (patatin like domain 4, phospholipase and triacylglycerol lipase)
- APOA1 (apolipoprotein A1)
- DGAT2 (diacylglycerol O-acyltransferase 2)
- APOA4 (apolipoprotein A4)
- LIPC (lipase C, hepatic type)
- APOE (apolipoprotein E)
- LIPG (lipase G, endothelial type)
- APOB (apolipoprotein B)
- DGAT1 (diacylglycerol O-acyltransferase 1)
- MTTP (microsomal triglyceride transfer protein)
- CETP (cholesteryl ester transfer protein)
- LIPA (lipase A, lysosomal acid type)
- PNLIP (pancreatic lipase)
- CEL (carboxyl ester lipase)
- CPT1B (carnitine palmitoyltransferase 1B)
- CPT1A (carnitine palmitoyltransferase 1A)
- MOGAT2 (monoacylglycerol O-acyltransferase 2)
- CES1 (carboxylesterase 1)
- CD36 (CD36 molecule (CD36 blood group))
- PNPLA3 (patatin like domain 3, 1-acylglycerol-3-phosphate O-acyltransferase)

Gene set: TG(18:3(6Z,9Z,12Z)/15:0/18:4(6Z,9Z,12Z,15Z))
Link: http://www.hmdb.ca/metabolites/HMDB52867
